Organism: Homo sapiens
Source: Harmonizome dataset HMDB Metabolites of Enzymes
Set type: metabolite
Association: protein-metabolite associations by manual literature curation
Measurement: association by literature curation

Genes (34):
APOA1, APOA4, APOA5, APOB, APOC3, APOE, CD36, CEL, CES1, CETP, CPT1A, CPT1B, CPT2, DGAT1, DGAT2, LIPA, LIPC, LIPE, LIPF, LIPG, LPL, MGLL, MOGAT1, MOGAT2, MOGAT3,
MTTP, P4HB, PLB1, PNLIP, PNLIPRP1, PNLIPRP2, PNPLA3, PNPLA4, SLC27A1

Gene set: TG(16:1(9Z)/22:6(4Z,7Z,10Z,13Z,16Z,19Z)/20:3n6)
Link: http://www.hmdb.ca/metabolites/HMDB49039
